# glycolipid biosynthetic process

Organism: Danio rerio
Source: Gene Ontology annotations
Aspect: biological process
Evidence codes: IEA electronic annotation

The chemical reactions and pathways resulting in the formation of glycolipid, a class of 1,2-di-O-acylglycerols joined at oxygen 3 by a glycosidic linkage to a carbohydrate part (usually a mono-, di- or tri-saccharide).

Genes annotated directly: involved in, IEA (6):
- gba1 (glucosylceramidase beta 1)
- gal3st4 (galactose-3-O-sulfotransferase 4)
- gal3st1a (galactose-3-O-sulfotransferase 1a)
- gal3st2 (galactose-3-O-sulfotransferase 2)
- gal3st1b (galactose-3-O-sulfotransferase 1b)
- gal3st3 (galactose-3-O-sulfotransferase 3)

Further genes annotated to more specific terms (21):
pgap3, st3gal1l, pgap2, pigw, pigv, st6galnac5b, pign, st6galnac5a, pigo, slc30a5, mppe1, pigg, b4galt5, st3gal2, pigb, pigm, pigx, piga, b4galnt1b, pigp, pigl

Identifier: GO:0009247
Synonyms: glycolipid anabolism; glycolipid biosynthesis; glycolipid formation; glycolipid synthesis
Parent terms: is a glycolipid metabolic process; is a lipid biosynthetic process; is a carbohydrate derivative biosynthetic process
Child terms with annotated genes: GPI anchor biosynthetic process (15); glycosphingolipid biosynthetic process (7); galactolipid biosynthetic process (1)
